# lymphoma

Organism: Homo sapiens
Source: Harmonizome dataset DISEASES Experimental Gene-Disease Association Evidence Scores
Set type: disease
Association: gene-disease associations by integrating evidence from experimental studies
Measurement: genetic association by data aggregation from genome-wide association and other genetic association studies

A malignant (clonal) proliferation of B- lymphocytes or T- lymphocytes which involves the lymph nodes, bone marrow and/or extranodal sites. This category includes Non-Hodgkin lymphomas and Hodgkin lymphomas.. A cancer that affects lymphocytes that reside in the lymphatic system and in blood-forming organs.|A general term for various neoplastic diseases of the lymphoid tissue.|Any of a group of malignant tumors of lymphoid tissue that differ from HODGKIN DISEASE, being more heterogeneous with respect to malignant cell lineage, clinical course, prognosis, and therapy. The only common feature among these tumors is the absence of giant REED-STERNBERG CELLS, a characteristic of Hodgkin's disease. (Experimental Factor Ontology, EFO_0000574)

Genes (16):
- PRRT1 (proline rich transmembrane protein 1)
- MICB (MHC class I polypeptide-related sequence B)
- HLA-DRB1 (major histocompatibility complex, class II, DR beta 1)
- C6orf15 (chromosome 6 open reading frame 15)
- HLA-DQA2 (major histocompatibility complex, class II, DQ alpha 2)
- IL13 (interleukin 13)
- PAPOLG (poly(A) polymerase gamma)
- OR10W1 (olfactory receptor family 10 subfamily W member 1)
- GATA3 (GATA binding protein 3)
- NLRC5 (NLR family CARD domain containing 5)
- CNTF (ciliary neurotrophic factor)
- CDC42BPB (CDC42 binding protein kinase beta)
- ERAP1 (endoplasmic reticulum aminopeptidase 1)
- CAST (calpastatin)
- POLR1D (RNA polymerase I and III subunit D)
- BACH2 (BACH transcriptional regulator 2)
